# diffuse midline glioma, H3 K27-altered

Organism: Caenorhabditis elegans
Source: Alliance of Genome Resources disease annotations
Evidence codes: IEA electronic annotation

A histone mutated tumor that is characterized by loss of histone H3 p.K28me3 (K27me3) methylation and located throughout the midline structures of the central nervous system. Methylation loss may be due to p.K28M (K27M) mutation in one of the histone H3 isoforms (H3.1, H3.2, or H3.3), overexpression of EZHIP, or mutation of the EGFR gene.

Associated genes (2):
- his-71 (Histone H3.3 type 1): implicated via orthology, IEA based on His3.3A (Dme)
- his-72 (Histone H3.3 type 2): implicated via orthology, IEA based on His3.3A (Dme)

Identifier: DOID:0080684
Parent terms: is a high grade glioma
